vasa recta Endothelial cell (ECvr), Kidney
Homo sapiens, CellMarker 2.0

Cell Ontology: CL:0000115
Papers: Integrative Omics Analysis Unravels Microvascular Inflammation-Related Pathways in Kidney Allograft Biopsies. Frontiers in immunology 2021 (PMID 34795664)
Tissue: Kidney
Condition: normal

Marker genes (3):
- PECAM1 (platelet and endothelial cell adhesion molecule 1): experiment (PMID 34795664)
- FLT1 (fms related receptor tyrosine kinase 1): experiment (PMID 34795664)
- CLDN5 (claudin 5): experiment (PMID 34795664)
